ABC-type oligopeptide transporter activity
Rattus norvegicus, Gene Ontology annotations

Catalysis of the reaction: ATP + H2O + oligopeptide(out) = ADP + phosphate + oligopeptide(in).

Identifier: GO:0015421
Synonyms: ABC-type oligopeptide transporter; ATP-dependent oligopeptide transmembrane transporter activity
Parent terms: is a oligopeptide transmembrane transporter activity; is a ABC-type transporter activity
Aspect: molecular function
Evidence codes: IEA electronic annotation; ISO sequence orthology; ISS sequence or structural similarity

Genes annotated directly (1):
- Abcb9 (ATP binding cassette subfamily B member 9): enables, IEA; ISS; ISO
